Organism: Rattus norvegicus
Source: Gene Ontology annotations
Aspect: biological process
Evidence codes: IDA direct assay; IEA electronic annotation; ISO sequence orthology

Genes annotated directly (6):
- Aurkb (aurora kinase B): involved in, IEA; ISO
- Htr1a (5-hydroxytryptamine receptor 1A): involved in, IDA PMID:18442977
- Katnb1 (katanin regulatory subunit B1): involved in, IEA; ISO
- Spast (spastin): involved in, IEA
- Stmn2 (stathmin 2): involved in, ISO
- Trpv4 (transient receptor potential cation channel, subfamily V, member 4): involved in, IDA PMID:20657843

GO term: positive regulation of microtubule depolymerization
Any process that activates or increases the frequency, rate or extent of microtubule depolymerization.
Identifier: GO:0031117
Synonyms: microtubule destabilization; positive regulation of microtubule disassembly; up regulation of microtubule depolymerization; up-regulation of microtubule depolymerization; upregulation of microtubule depolymerization
Parent terms: is a positive regulation of microtubule polymerization or depolymerization; is a regulation of microtubule depolymerization; is a positive regulation of protein depolymerization; is a positive regulation of supramolecular fiber organization
Regulates: positively regulates microtubule depolymerization
